# proximal/distal pattern formation involved in nephron development

Organism: Homo sapiens
Source: Gene Ontology annotations
Aspect: biological process
Evidence codes: IEA electronic annotation

The regionalization process in which specific areas of cell differentiation are determined along a proximal/distal axis of a nephron. The proximal/distal axis is defined by a line that runs from the center of the kidney (proximal end) outward (distal end).

Genes annotated directly (1):
- IRX3 (iroquois homeobox 3): involved in, IEA

Further genes annotated to more specific terms (4):
- HES5 (hes family bHLH transcription factor 5)
- IRX1 (iroquois homeobox 1)
- IRX2 (iroquois homeobox 2)
- OSR1 (odd-skipped related transcription factor 1)

Identifier: GO:0072047
Synonyms: proximal-distal pattern formation involved in nephron development; proximal/distal nephron patterning
Parent terms: is a proximal/distal pattern formation; part of nephron development
Child terms with annotated genes: specification of nephron tubule identity (5); proximal/distal pattern formation involved in metanephric nephron development (2)
